Organism: Mus musculus
Source: Alliance of Genome Resources disease annotations
Evidence codes: IEA electronic annotation

Associated genes (1):
- Col1a1 (collagen, type I, alpha 1): implicated via orthology, IEA based on COL1A1 (Hsa)

Disease: Ehlers-Danlos syndrome arthrochalasia type 1
An Ehlers-Danlos syndrome that is characterized by hypermobility in infants with dislocations of both hips at birth and has material basis in heterozygous mutation in the COL1A1 gene on chromosome 17q21.
Identifier: DOID:0080727
Synonyms: Arthrochalasis Multiplex Congenita; EDS7A; EDS VIIA; EDS VII, Mutant Procollagen Type; Ehlers-Danlos syndrome, arthrochalasia type; Ehlers-Danlos syndrome, type 7A
Parent terms: is a autosomal dominant disease; is a Ehlers-Danlos Syndrome Type 7
